Mouse Motor Cortex-cluster-Vip+ Mybpc1+ GABAergic Neuron 1
Mus musculus, Enrichr library Azimuth 2023

Set type: marker genes of a cell type
Resource: https://azimuth.hubmapconsortium.org/

Genes (9):
4930555F03Rik, Adarb2, C130073E24Rik, Cacna1a, Gm2516, Gm45321, Limch1, Mybpc1, Synpr
